# ZNF687 (zinc finger protein 687)

Organism: Homo sapiens
Source: ChEA3 tissue library, all tissues
Content: genes co-expressed with the factor in samples of this tissue

Co-expressed genes (300):
ZNF646 CSNK1D RECQL4 RNF40 PRR12 EME2 SMARCD2 RAVER1 RTEL1-TNFRSF6B ZNF276 DUS1L GRK6 ANAPC2 ZNF865 DCAF15 ZBTB12 FZR1 TIGD5 LRFN4 SETD1A PRRC2A ARRDC1 CNOT3 ERF PCNX3
GGA3 TRAF4 SYMPK JMJD8 DNM2 GNB2 HNRNPUL1 NACC1 AKT1 CDT1 MOGS FBXL19 INTS1 CIC FBRS UPF1 STRN4 BRD2 FSCN2 MGRN1 INPPL1 RAB11FIP3 ATXN2L MAZ TNRC18
SMG5 PTBP1 N4BP3 MEPCE DDX54 PAQR4 HCFC1 MAML1 SRCAP TRIM28 FAAP100 CACTIN HAGHL REPIN1 MAP3K11 HDAC10 MCRIP2 ATXN7L3 SPATA2L DHX34 APH1A SF3A2 REXO1 PRMT2IP SMCR8
U2AF2 BCL9L POM121C HNRNPL TAOK2 DMPK DNASE1L2 AP5B1 ULK1 RABL6 NUP210 ST3GAL2 WFIKKN1 MARK2 DHX37 KMT2B GAK ARHGDIA OGFR MSLNL EEF2 ZNF446 TRAPPC14 MC1R C8orf82
TAS1R3 P2RY11 DOT1L TONSL BTBD2 PYGO2 MTA1 PHRF1 IRF2BP1 SLC38A10 SACK1H RNF44 SEC16A RAB26 SCRIB CARM1 BRAT1 ACP4 PIEZO1 KDM5C ZNF598 POM121 B3GALT4 MAP3K12 CHERP
SLC25A10 SBF1 USP19 SCAF1 KDM4B GATAD2A RARA SLC33A2 PPP6R1 DENND4B TRIM41 GRK2 SIPA1 XAB2 MED25 ARHGEF18 LRRC14 EPHB4 NDOR1 BAG6 STK11 TMEM184A SF1 ZNF324 NELFB
CTB-60B18.10 SPSB2 NBEAL2 IRF3 NPEPL1 LRCH4 CRTC2 KHSRP SH3GLB2 KDM2A CAPN15 SLC12A9 CLASRP NCOR2 RCE1 THEM6 FBRSL1 PBX2 AKT2 RTEL1 PKMYT1 SUPT6H MTA2 RBM14 EPN1
SEPTIN9 ATG2A E4F1 RNF225 CLCN7 CPSF1 TRAF7 TRABD TMEM259 CUL9 NOP9 CPSF7 TYK2 RAB35 PREX1 GCN1 SRRM2 RBM15B DOK3 CSK GPR179 INTS11 RPS2P5 SLC2A4RG TMEM129
TKT TRIM11 PTPA MROH1 POLD1 LRRC24 GLI4 BAZ2A TBL3 TBC1D10B TAF6L TCF3 ZNF316 PKD1P1 KAZALD1 MID1IP1 ZNF592 NHSL3 OR6L2P NHERF1 CENPB FUS LENEP NOP53 TLE3
LRWD1 PRKCSH MYBBP1A CSNK1G2 MAP2K7 PPAN-P2RY11 PRCC NUMA1 PGAM5 SGSH AXIN1 KLF16 CBX2 SBNO2 UBTF SRRT RGL2 HGS ZNF787 AKT1S1 AC004980.7 SART1 MZF1 TAF1C PPP1R35
RXRA POLG CCDC97 CFAP410 MCCD1 RAI1 UBN1 ATP13A1 ZNF768 ACIN1 SMARCD1 PACS1 CCDC71 CLUH ZNF777 PKN1 LONP1 CBX4 CCDC85C AMDHD2 TMEM120B POLRMT CCAR2 PFKL TRRAP
MBD6 SSH3 TMC5 EEF1D MLST8 LSR ZSWIM8 LZTR1 HDGF SF3A1 DVL2 SKIC2 LRRC45 SYVN1 CORO1B IPO4 TSSK5P CHTF18 NEURL4 SLC4A2 SH2B1 NTN3 ANKRD52 PIGQ MBOAT7
